# abnormal behavioral response to methamphetamine

Organism: Mus musculus
Source: Mouse Genome Informatics, Mammalian Phenotype annotations of single-gene genotypes

anomaly in the behavioral response induced by methamphetamine such as induced hyperactivity or stereotypic behavior

Genes whose perturbation gives this phenotype (1):
- Taar1 (trace amine-associated receptor 1): Taar1<em2Ejc>/Taar1<em2Ejc> PMID:34512422

Further genes annotated to more specific terms (3):
- Drd5 (dopamine receptor D5)
- Hnrnph1 (heterogeneous nuclear ribonucleoprotein H1)
- Miat (myocardial infarction associated transcript (non-protein coding))

Identifier: MP:0012733
Synonyms: abnormal behavioural response to methamphetamine
Parent terms: is a abnormal behavioral response to addictive substance
Child terms with annotated genes: enhanced behavioral response to methamphetamine (2); impaired behavioral response to methamphetamine (1)
